Set: mmu-miR-26b-5p
Species: Mus musculus
Database: Enrichr library miRTarBase 2017
Set type: experimentally supported targets of a microRNA
Resource: http://mirtarbase.mbc.nctu.edu.tw/

Genes (20):
- Abca5 (ATP-binding cassette, sub-family A member 5)
- Arfrp1 (ARF related protein 1)
- Ceacam18 (CEA cell adhesion molecule 18)
- Cercam (cerebral endothelial cell adhesion molecule)
- Ddx17 (DEAD box helicase 17)
- Kpna2 (karyopherin subunit alpha 2)
- Lef1 (lymphoid enhancer binding factor 1)
- Lhfpl3 (lipoma HMGIC fusion partner-like 3)
- Mrpl45 (mitochondrial ribosomal protein L45)
- mt-Co2 (cytochrome c oxidase II, mitochondrial)
- Nus1 (NUS1 dehydrodolichyl diphosphate synthase subunit)
- Pten (phosphatase and tensin homolog)
- Ptgs2 (prostaglandin-endoperoxide synthase 2)
- Rgs17 (regulator of G-protein signaling 17)
- Slc35d2 (solute carrier family 35, member D2)
- Slc7a1 (solute carrier family 7 (cationic amino acid transporter, y+ system), member 1)
- Sumf2 (sulfatase modifying factor 2)
- Tecpr2 (tectonin beta-propeller repeat containing 2)
- Zbtb9 (zinc finger and BTB domain containing 9)
- ZNF563
